Lipoxygenase (ALOX)
Therapeutic Target Database, clinical trial target



Drugs by highest clinical status
Phase 2: TZI-41078 (modulator)
Discontinued in Phase 2: CPA-926 (modulator)
Discontinued in Phase 1: FLM-5011 (modulator)
